Organism: Homo sapiens
Source: Harmonizome dataset Pathway Commons Protein-Protein Interactions
Set type: interacting protein
Association: protein-protein associations from low-throughput or high-throughput protein-protein interaction data
Measurement: association by data aggregation

Genes (325):
ABL1, ACTB, ACTC1, ACTN2, ACTR1A, AKAP8, ALYREF, ANAPC10, ANKRD1, ANXA2, AP3B1, AR, ARCN1, ARL1, ARL8B, ASF1A, ASXL1, BACC1, BACH1, BARD1, BCAS2, BCL7C, BET1, BPTF, BRCA1,
C1orf35, CAD, CAMSAP3, CCDC59, CDC23, CDC42, CDC73, CDK2, CELF2, CEP55, CFL1, CHAF1A, CHD8, CLASP1, CNOT12, COA5, COL1A1, COPS6, COX5B, CPSF1, CPSF2, CPSF6, CSE1L, CSTF2, CSTF3,
CTNNB1, CTPS1, CTR9, CUL2, CXXC1, DAZAP1, DES, DNAJA2, DNAJC9, DPY30, DYDC2, DYNLL2, E2F1, E2F4, E2F6, EMSY, EP300, ERG, ESR1, ESS2, FIP1L1, FIS1, FLYWCH1, FOXA1, GATAD2A,
GCN1, GFAP, GIPC1, GNL3L, GSTP1, GTSE1, H1-3, H2AB1, H2AC14, H2AC19, H2AC20, H2AC4, H2AC6, H2AC7, H2AX, H2AZ1, H2BC1, H2BC11, H2BC12, H2BC12L, H2BC13, H2BC14, H2BC15, H2BC17, H2BC21,
H2BC26, H2BC3, H2BC5, H2BC7, H2BC9, H3-3A, H3-4, H3C15, H3C2, H4C6, HCFC1, HCFC2, HDAC1, HDAC2, HEY1, HIKESHI, HMGB1, HMGXB4, HMMR, HNRNPA1, HNRNPF, HOXA9, HOXB9, HOXC8, HOXC9,
HSP90AA1, HSPA1B, HSPA8, IER3IP1, INO80C, IPO5, KANSL1, KAT8, KDM4B, KDM6A, KDM6B, KHSRP, KLF16, KMT2A, KMT2B, KMT2C, KMT2D, LAS1L, LDHB, LENG1, LEO1, LSM14A, LSM2, MAP1B, MAP7D2,
MARCKS, MARK2, MATR3, MAX, MAZ, MCRS1, MED30, MED8, MEF2D, MEN1, MGA, MKI67, MKRN1, MSANTD4, MSX1, MTA2, MYB, MYBPC1, MYC, MYH10, MYL12A, MYL6, MYOM3, MZT2B, NACA,
NCOA6, NCOR1, NEFM, NUP155, NUP50, OGT, PAGR1, PAX7, PAXIP1, PDCD6, PDCD7, PELP1, PHF20, PHF8, PLS3, POLR2A, PPARG, PPIL1, PPP1CC, PRC1, PRMT1, PRPF19, PRPF31, PSIP1, PSMC5,
PTBP3, PYGO2, QRICH2, RAB10, RAB1A, RAB23, RAB8B, RABAC1, RAC3, RAE1, RAN, RBBP4, RBBP5, RBBP7, RBFOX2, RBM39, RCBTB1, RER1, RNF2, RNPC3, RPL11, RPL30, RPL35A, RPL38, RPRD1A,
RPS10, RPS11, RPS14, RPS19BP1, RPS27, RPS28, RPS4X, RPS7, RUVBL1, RUVBL2, SACK1D, SAP30, SATB2, SEC16A, SEC24B, SENP3, SEPTIN9, SERPINE1, SETD1A, SETD1B, SF3B5, SIN3A, SIN3B, SKA3, SMAD9,
SMARCA1, SMARCA5, SMARCB1, SMURF1, SMURF2, SNAP29, SNRNP35, SNRPA, SNRPE, SNX3, SP1, SRI, SRP19, SRRM1, SSBP1, SSRP1, SUDS3, SYMPK, TAF1, TAF15, TAF4, TAF6, TAF7, TAF9, TARDBP,
TERF2, TET2, TET3, TEX10, TF, TFCP2, TGFBR1, THOC2, TIA1, TIMM44, TMED10, TMPO, TNPO1, TNPO2, TNRC6C, TOPBP1, TP53, TP53BP1, TRIM33, TRIP11, TTN, TUBA1A, TUBA1C, TUBA4A, TUBB,
TXN, UBC, UNC119, UPF1, UPF2, USF1, UTP18, UTY, VAT1, WDR41, WDR48, WDR5, WDR5B, WDR77, WDR82, WWP1, XPO1, XPO5, YIPF1, YKT6, ZMAT5, ZNF335, ZNF462, ZNF768, ZSCAN1

Set: ASH2L
ash2 (absent, small, or homeotic)-like (Drosophila).  (NCBI Entrez Gene Database, 9070)
Link: http://www.ncbi.nlm.nih.gov/gene/9070
